Gene list: abnormal lymph node b cell domain morphology
Species: Mus musculus (genes given as human orthologs)
Database: Harmonizome dataset MPO Gene-Phenotype Associations
Description: any structural anomaly of the part of the lymph node cortex in which B lymphocytes home to primary follicles to survey follicular dendritic cells (FDCs); antigen stimulated B cells proliferate and differentiate within the follicles forming distinctive germinal centers (Mammalian Phenotype Ontology, MP_0002344)
Link: http://www.informatics.jax.org/searches/Phat.cgi?id=MP:0002344
Set type: phenotype
Association: gene-phenotype associations from phenotyping studies of knockout mice
Measurement: association by various assays depending on phenotype

Genes (39):
TNF PBX1 TNFRSF1A CXCR4 NFATC2 SLC35C1 NFKB2 CD37 KLHL6 FOXP3 RC3H1 CDKN2B TNFSF13B POU2AF1 BHLHE40 CHST4 PRKCD BCL3 CD40 CD40LG SOCS1 UNC13D TRAF2 IRF4 RRAS2
LAT HR FUT7 TNFRSF13B PI16 CCR7 NOD2 CEBPB BCL6 PTEN BTK PRKDC CXCL13 LTA
